Organism: Sus scrofa
Source: Gene Ontology annotations
Aspect: cellular component
Evidence codes: IBA biological aspect of ancestor; IEA electronic annotation

Genes annotated directly (2):
- IMMP2L: part of, IEA; IBA
- IMMP1L: part of, IBA

GO term: mitochondrial inner membrane peptidase complex
Protease complex of the mitochondrial inner membrane, consisting of at least two subunits, involved in processing of both nuclear- and mitochondrially-encoded proteins targeted to the intermembrane space.
Identifier: GO:0042720
Synonyms: mitochondrion inner membrane peptidase complex
Parent terms: is a inner mitochondrial membrane protein complex; is a serine-type endopeptidase complex
